# progressionfree

Organism: Homo sapiens
Source: Harmonizome dataset GeneRIF Biological Term Annotations
Set type: biological term
Association: gene-biological term associations from literature-supported statements describing functions of genes
Measurement: association by literature curation

Genes (129):
ABCB1, AKAP3, ANGPT2, APEX1, ATM, AZGP1, BCL2, BIRC5, BMAL1, BRAF, BRCA1, CASP3, CCL17, CCN2, CD24, CD27, CD38, CD44, CD68, CDH1, CDK6, CDKN1B, CFL1, CFLAR, CGB3,
CHGA, CSF1R, CXCL8, CYP1B1, DAPK1, DCC, DUSP1, EGFR, EIF4EBP1, ENG, ENO2, EPCAM, EPHB2, EPHB4, EPOR, ERBB2, ERBB3, ERCC1, ERCC2, F2, FCGR2A, FCGR3A, FGFR3, FOXP1, GNAS,
GSTM1, GSTP1, GSTT1, GZMB, HGF, HIF1A, HSPA4, HSPE1, IDH1, IDH2, IGF1R, IL11, IL1RN, IL6, JAK2, KDR, KIT, KLK15, KRAS, KRT18, KRT19, LGALS3, MAD2L1, MAPK1, MAPK3,
MBP, MET, MGMT, MIR100, MIR143, MIR15A, MIR16-1, MIR17, MIR200A, MIR200B, MIR200C, MKI67, MMP2, MTHFR, MUC16, MYC, NBN, NME1, NRAS, NTN1, PAK1, PARP1, PDGFRA, PDGFRB, PECAM1,
PID1, PIK3CA, PROM1, PRR13, PTGS2, RBMXL2, RELA, SHMT1, TBC1D9, TCL1A, TET2, TGFB1, THBS1, TLR9, TNF, TNFRSF13C, TNFSF13, TNFSF13B, TP53, TRA2B, TYMS, UHRF1, VCAM1, VCAN, VEGFA,
WFDC2, WWOX, XRCC1, ZAP70
